Relations of Homo sapiens HERC5 in curated interaction databases, through Pathway Commons

HERC5 interacts with ABT1 (BioGRID) [PMID 33961781]; ACTB (BioGRID) [PMID 35671810]; AGO2 (IntAct) [PMID 17932509]; ANAPC11 (BioGRID) [PMID 35671810]; ANAPC2 (BioGRID) [PMID 35671810]; ANLN (BioGRID) [PMID 31586073]; ANOS1 (BioGRID) [PMID 33961781]; ARIH1 (BioGRID) [PMID 35671810]; ATG7 (BioGRID) [PMID 35671810]; B2M (BioGRID) [PMID 35671810]; BARD1 (BioGRID) [PMID 35671810]; BECN1 (BioGRID) [PMID 25906440, 32093773]; BRCC3 (BioGRID) [PMID 35671810]; BRD7 (BioGRID) [PMID 30940648]; BTRC (BioGRID) [PMID 35671810]; CAPRIN1 (BioGRID) [PMID 35671810]; CBL (BioGRID) [PMID 35671810]; CCDC59 (IntAct/BioGRID) [PMID 28514442, 33961781]; CCNA2 (BioGRID/HPRD) [PMID 10581175]; CCNB1 (BioGRID/HPRD) [PMID 10581175]; CCND1 (BioGRID/HPRD) [PMID 10581175]; CCND3 (BioGRID) [PMID 34147029]; CCNE1 (BioGRID/HPRD) [PMID 10581175]; CCNF (BioGRID) [PMID 36114006]; CD70 (BioGRID) [PMID 33961781].
HERC5 interacts with CDC34 (BioGRID) [PMID 35671810]; CDKN1A (BioGRID) [PMID 10581175]; CGAS (BioGRID) [PMID 30471916]; COP1 (BioGRID) [PMID 35671810]; COPS6 (BioGRID) [PMID 34147029]; CREBBP (BioGRID) [PMID 34147029]; CTBP1 (BioGRID) [PMID 34147029]; CTNNB1 (BioGRID) [PMID 20581239, 27668402, 28744352]; CTSB (BioGRID) [PMID 34147029]; CUL1 (BioGRID) [PMID 35671810]; CUL2 (BioGRID) [PMID 35671810]; CUL3 (BioGRID) [PMID 35671810]; CUL4A (BioGRID) [PMID 35671810]; CUL4B (BioGRID) [PMID 35671810]; CUL5 (BioGRID) [PMID 35671810]; CUL7 (BioGRID) [PMID 35671810]; CUL9 (BioGRID) [PMID 35671810]; DDB1 (BioGRID) [PMID 35671810]; DDB2 (BioGRID) [PMID 34147029]; DDRGK1 (BioGRID) [PMID 32807901]; DGCR8 (IntAct/BioGRID) [PMID 28514442]; DNAJC7 (BioGRID) [PMID 33957083]; DZIP3 (BioGRID) [PMID 35671810]; ELOB (BioGRID) [PMID 34147029]; ERCC2 (BioGRID) [PMID 16884686].
HERC5 interacts with ESR2 (BioGRID) [PMID 29509190]; FAM234B (IntAct/BioGRID) [PMID 28514442, 33961781]; FBP1 (BioGRID) [PMID 32041737]; FBXO3 (BioGRID) [PMID 35671810]; FBXO31 (BioGRID) [PMID 35671810]; FBXO32 (BioGRID) [PMID 33462405]; FBXO4 (BioGRID) [PMID 35671810]; FBXW7 (BioGRID) [PMID 33658012]; FBXW9 (BioGRID) [PMID 35671810]; FGF13 (BioGRID) [PMID 33961781]; FGFBP1 (BioGRID) [PMID 33961781]; FOXL1 (IntAct/BioGRID) [PMID 25609649]; FOXM1 (IntAct/BioGRID) [PMID 25609649]; GAPDH (BioGRID) [PMID 35671810]; GPATCH4 (IntAct/BioGRID) [PMID 28514442, 33961781]; H1-4 (BioGRID) [PMID 33961781]; H1-5 (BioGRID) [PMID 33961781]; HASPIN (IntAct/BioGRID) [PMID 26496610]; HBP1 (BioGRID) [PMID 29911972]; HDAC1 (BioGRID) [PMID 34147029]; HECW1 (BioGRID) [PMID 35671810]; HECW2 (BioGRID) [PMID 35671810]; HNRNPU (IntAct/BioGRID) [PMID 26496610]; HPRT1 (BioGRID) [PMID 35671810]; HSD17B10 (BioGRID) [PMID 34147029].
HERC5 interacts with HSPA8 (BioGRID) [PMID 16815975]; HSPG2 (BioGRID) [PMID 34147029]; HULC (BioGRID) [PMID 32572027]; HUWE1 (BioGRID) [PMID 35671810]; IFI16 (BioGRID) [PMID 31665637, 35671810]; ILF3 (BioGRID) [PMID 33961781]; IMPA2 (BioGRID) [PMID 34147029]; IRF3 (BioGRID) [PMID 20308324]; ISG15 (BioGRID) [PMID 16009940, 16815975, 24693865]; JUN (IntAct) [PMID 25609649]; KIF23 (BioGRID) [PMID 31586073]; KLF6 (BioGRID) [PMID 34147029]; KMT5B (IntAct/BioGRID) [PMID 24981860]; LIN28A (BioGRID) [PMID 33961781]; MAGEB2 (BioGRID) [PMID 33961781]; MAP3K14 (IntAct/BioGRID) [PMID 30833792]; MAP7 (BioGRID) [PMID 33961781]; MARCHF5 (BioGRID) [PMID 35671810]; MDM2 (BioGRID) [PMID 35671810]; MED1 (BioGRID) [PMID 34147029]; MIB1 (BioGRID) [PMID 35671810]; MOCS3 (BioGRID) [PMID 35671810]; MTDH (BioGRID) [PMID 22199357]; MUL1 (BioGRID) [PMID 35671810]; MYC (BioGRID) [PMID 34147029].
HERC5 interacts with NAA40 (BioGRID) [PMID 33916271]; NAE1 (BioGRID) [PMID 35671810]; NEDD8 (BioGRID) [PMID 35671810]; NEIL1 (BioGRID) [PMID 33961781]; NFATC2 (BioGRID) [PMID 34147029]; NLRP1 (BioGRID) [PMID 34147029]; NLRP3 (BioGRID) [PMID 34147029]; NME2 (BioGRID/HPRD) [PMID 18535780]; NOP16 (IntAct/BioGRID) [PMID 28514442, 33961781]; NPLOC4 (BioGRID) [PMID 34147029]; NPM1 (BioGRID) [PMID 35271311]; NR2F2 (BioGRID) [PMID 34147029]; NTRK1 (BioGRID) [PMID 25921289]; NUBPL (BioGRID) [PMID 34147029]; NUDCD2 (IntAct) [PMID 25036637]; NUP153 (BioGRID) [PMID 34147029]; NXF2 (IntAct/BioGRID) [PMID 28514442, 33961781]; NXF2B (IntAct/BioGRID) [PMID 28514442, 33961781]; OASL (BioGRID) [PMID 33961781]; PDCD11 (BioGRID) [PMID 33961781]; PDK3 (BioGRID) [PMID 34147029]; PDLIM5 (BioGRID) [PMID 32737199]; PEDS1 (BioGRID) [PMID 35671810]; PIAS1 (BioGRID) [PMID 34147029]; PITX2 (BioGRID) [PMID 16884686].
HERC5 interacts with PLCG1 (BioGRID) [PMID 35671810]; POLA2 (BioGRID) [PMID 34147029]; PPP2CB (BioGRID) [PMID 34147029]; PRKN (BioGRID) [PMID 27534820, 35509820, 35671810]; PRKRA (BioGRID) [PMID 33961781]; PRR3 (BioGRID) [PMID 33961781]; PYHIN1 (BioGRID) [PMID 28077445]; RACK1 (BioGRID) [PMID 35271311]; RAN (BioGRID) [PMID 24693865]; RANBP1 (BioGRID) [PMID 24693865]; RARA (BioGRID) [PMID 35271311]; RBM47 (BioGRID) [PMID 33961781]; RBM4B (BioGRID) [PMID 33961781]; RBMS2 (BioGRID) [PMID 33961781]; RC3H1 (BioGRID) [PMID 30209976]; RC3H2 (BioGRID) [PMID 30209976]; RNF123 (BioGRID) [PMID 35671810]; RNF148 (BioGRID) [PMID 35671810]; RPL10 (IntAct/BioGRID) [PMID 26496610]; RPL10A (BioGRID) [PMID 33961781]; RPL13 (BioGRID) [PMID 33961781]; RPL13A (BioGRID) [PMID 33961781, 35671810]; RPL14 (IntAct/BioGRID) [PMID 26186194, 28514442, 33961781]; RPL15 (BioGRID) [PMID 33961781]; RPL18 (IntAct/BioGRID) [PMID 28514442, 33961781].
HERC5 interacts with RPL19 (BioGRID) [PMID 33961781]; RPL23A (BioGRID) [PMID 33961781]; RPL23AP32 (BioGRID) [PMID 33961781]; RPL3 (BioGRID) [PMID 33961781]; RPL36 (BioGRID) [PMID 33961781]; RPL4 (BioGRID) [PMID 33961781]; RPL7 (BioGRID) [PMID 27926780]; RPLP0 (BioGRID) [PMID 33961781]; RPS10 (BioGRID) [PMID 33961781]; RPS2 (IntAct/BioGRID) [PMID 26186194, 28514442, 33961781]; RPS3A (BioGRID) [PMID 33961781]; RPS6 (BioGRID) [PMID 33961781]; RRP8 (IntAct/BioGRID) [PMID 28514442, 33961781]; SAE1 (BioGRID) [PMID 35671810]; SERBP1 (BioGRID) [PMID 28695742]; SIRT7 (BioGRID) [PMID 22586326, 28655758]; SKP1 (BioGRID) [PMID 35671810]; SKP2 (BioGRID) [PMID 35671810]; SMAD4 (BioGRID) [PMID 12202226]; SMURF1 (BioGRID) [PMID 35671810]; SMURF2 (BioGRID) [PMID 35671810]; SNCA (IntAct/BioGRID) [PMID 26496610]; SNTB2 (BioGRID) [PMID 34147029]; SRP14 (BioGRID) [PMID 33961781, 35271311]; SRP9 (BioGRID) [PMID 35271311].
HERC5 interacts with SRSF6 (BioGRID) [PMID 33961781]; STK38 (BioGRID) [PMID 16884686]; STUB1 (BioGRID) [PMID 35671810]; SUN1 (BioGRID) [PMID 34147029]; SURF6 (BioGRID) [PMID 33961781]; SYVN1 (BioGRID) [PMID 35671810]; TMED10 (BioGRID) [PMID 33961781]; TMED2 (BioGRID) [PMID 33961781]; TMED5 (BioGRID) [PMID 33961781]; TP53 (BioGRID) [PMID 25071020, 32807901, 35671810]; TTK (IntAct/BioGRID) [PMID 26496610]; TXNRD1 (BioGRID) [PMID 16815975]; UBA1 (BioGRID) [PMID 35671810]; UBA2 (BioGRID) [PMID 35671810]; UBA3 (BioGRID) [PMID 35671810]; UBA5 (BioGRID) [PMID 35671810]; UBA6 (BioGRID) [PMID 35671810]; UBAP2 (BioGRID) [PMID 34147029]; UBE2A (BioGRID) [PMID 35671810]; UBE2B (BioGRID) [PMID 35671810]; UBE2C (BioGRID) [PMID 35671810]; UBE2D1 (BioGRID) [PMID 15331633, 35671810]; UBE2D2 (BioGRID) [PMID 29643511, 35671810]; UBE2D3 (BioGRID) [PMID 35671810]; UBE2E1 (IntAct/BioGRID) [PMID 19549727, 35671810].
HERC5 interacts with UBE2E2 (IntAct/BioGRID) [PMID 19549727, 35671810]; UBE2E3 (IntAct/BioGRID) [PMID 19549727, 35671810]; UBE2G1 (BioGRID) [PMID 35671810]; UBE2G2 (BioGRID) [PMID 35671810]; UBE2H (BioGRID) [PMID 35671810]; UBE2I (BioGRID) [PMID 35671810]; UBE2J1 (BioGRID) [PMID 35671810]; UBE2J2 (BioGRID) [PMID 35671810]; UBE2K (BioGRID) [PMID 35671810]; UBE2L3 (BioGRID) [PMID 35671810]; UBE2L6 (BioGRID) [PMID 20308324]; UBE2M (BioGRID) [PMID 35671810]; UBE2N (BioGRID) [PMID 35671810]; UBE2Q1 (BioGRID) [PMID 35671810]; UBE2R2 (BioGRID) [PMID 35671810]; UBE2S (BioGRID) [PMID 35671810]; UBE2T (BioGRID) [PMID 35671810]; UBE2W (BioGRID) [PMID 35671810]; UBE2Z (BioGRID) [PMID 35671810]; UBE3A (BioGRID) [PMID 34147029]; UBE4B (BioGRID) [PMID 35671810]; UBQLN1 (BioGRID) [PMID 33277362]; UBR1 (BioGRID) [PMID 35671810]; UBR2 (BioGRID) [PMID 35671810]; UFD1 (BioGRID) [PMID 34147029].
HERC5 interacts with UFL1 (BioGRID) [PMID 32807901]; UGDH (BioGRID) [PMID 34147029]; USP19 (BioGRID) [PMID 34147029]; USP34 (BioGRID) [PMID 34147029]; VCP (BioGRID) [PMID 34147029]; VHL (BioGRID) [PMID 35671810]; VIRMA (BioGRID) [PMID 29507755]; WWP1 (BioGRID) [PMID 35671810]; XPO1 (BioGRID) [PMID 34147029]; YBX1 (BioGRID) [PMID 34147029]; ZC3H10 (BioGRID) [PMID 33961781]; ZC3H3 (BioGRID) [PMID 26186194]; ZNF2 (IntAct/BioGRID) [PMID 28514442]; ZNF346 (BioGRID) [PMID 33961781].